Cell type: Thymic emigrant cell, Blood
Species: Homo sapiens
Database: CellMarker 2.0
Cell Ontology: CL:0000084
Papers: Naive CD4+ T cells and recent thymic emigrants in common variable immunodeficiency. Journal of investigational allergology & clinical immunology 2012 (PMID 22697005)
Tissue: Blood
Condition: normal

Marker genes (3):
- CD45RA: experiment (PMID 22697005)
- PECAM1 (platelet and endothelial cell adhesion molecule 1): reported as CD31; experiment (PMID 22697005)
- SELL (selectin L): reported as CD62L; experiment (PMID 22697005)
